Compound: ceftibuten
Species: Homo sapiens
Database: DSigDB
Evidence: text mining of abstracts

Genes named with it (1):
- KSR1 (kinase suppressor of ras 1): PMID 22806445, 20170012, 23198578, 21077285, 24159534, 24195168
